# metanephric ascending thin limb development (GO:0072218)

Organism: Homo sapiens
Source: miEAA, GO Annotations indirect mature

microRNAs (115):
- hsa-miR-106b-5p
- hsa-miR-1207-5p
- hsa-miR-1234-3p
- hsa-miR-1250-5p
- hsa-miR-127-5p
- hsa-miR-128-3p
- hsa-miR-1469
- hsa-miR-17-5p
- hsa-miR-185-5p
- hsa-miR-1909-3p
- hsa-miR-200b-3p
- hsa-miR-200c-3p
- hsa-miR-20a-5p
- hsa-miR-21-5p
- hsa-miR-216a-3p
- hsa-miR-2277-3p
- hsa-miR-26b-5p
- hsa-miR-3140-5p
- hsa-miR-3180
- hsa-miR-3180-3p
- hsa-miR-3192-5p
- hsa-miR-3196
- hsa-miR-324-5p
- hsa-miR-345-3p
- hsa-miR-3620-3p
- hsa-miR-3667-3p
- hsa-miR-3681-3p
- hsa-miR-377-3p
- hsa-miR-3914
- hsa-miR-3960
- hsa-miR-412-3p
- hsa-miR-4270
- hsa-miR-4278
- hsa-miR-429
- hsa-miR-4292
- hsa-miR-4300
- hsa-miR-4306
- hsa-miR-4423-3p
- hsa-miR-4441
- hsa-miR-4462
- hsa-miR-4467
- hsa-miR-4479
- hsa-miR-451a
- hsa-miR-4644
- hsa-miR-4688
- hsa-miR-4691-5p
- hsa-miR-4704-3p
- hsa-miR-4746-3p
- hsa-miR-4763-3p
- hsa-miR-4787-5p
- hsa-miR-4790-3p
- hsa-miR-484
- hsa-miR-486-3p
- hsa-miR-504-5p
- hsa-miR-5192
- hsa-miR-5197-5p
- hsa-miR-548a-5p
- hsa-miR-548ab
- hsa-miR-548ad-5p
- hsa-miR-548ae-5p
- hsa-miR-548ak
- hsa-miR-548am-5p
- hsa-miR-548ap-5p
- hsa-miR-548aq-5p
- hsa-miR-548ar-5p
- hsa-miR-548as-5p
- hsa-miR-548au-5p
- hsa-miR-548ay-5p
- hsa-miR-548b-5p
- hsa-miR-548bb-5p
- hsa-miR-548c-5p
- hsa-miR-548d-5p
- hsa-miR-548h-5p
- hsa-miR-548i
- hsa-miR-548j-5p
- hsa-miR-548o-5p
- hsa-miR-548w
- hsa-miR-548y
- hsa-miR-559
- hsa-miR-5591-5p
- hsa-miR-604
- hsa-miR-6085
- hsa-miR-6090
- hsa-miR-6132
- hsa-miR-615-3p
- hsa-miR-628-5p
- hsa-miR-658
- hsa-miR-6721-5p
- hsa-miR-6722-3p
- hsa-miR-6726-5p
- hsa-miR-6730-3p
- hsa-miR-6743-5p
- hsa-miR-6749-3p
- hsa-miR-6754-5p
- hsa-miR-6770-3p
- hsa-miR-6777-3p
- hsa-miR-6789-5p
- hsa-miR-6791-5p
- hsa-miR-6792-3p
- hsa-miR-6813-5p
- hsa-miR-6816-5p
- hsa-miR-6820-5p
- hsa-miR-6824-5p
- hsa-miR-6827-5p
- hsa-miR-6836-5p
- hsa-miR-7107-5p
- hsa-miR-8065
- hsa-miR-8072
- hsa-miR-8084
- hsa-miR-8485
- hsa-miR-877-3p
- hsa-miR-885-3p
- hsa-miR-888-3p
- hsa-miR-920
- hsa-miR-93-5p
